Organism: Danio rerio
Source: Gene Ontology annotations
Aspect: cellular component
Evidence codes: IBA biological aspect of ancestor

Genes annotated directly (2):
- snap25a (synaptosome associated protein 25a): part of, IBA
- snap25b (synaptosome associated protein 25b): part of, IBA

GO term: synaptobrevin 2-SNAP-25-syntaxin-1a-complexin I complex
A SNARE complex that contains synaptobrevin 2 (VAMP2), SNAP-25, syntaxin 1a, and complexin I (or orthologs thereof).
Identifier: GO:0070032
Parent terms: is a SNARE complex
